# neurotrophic factor signaling pathway

Organism: Rattus norvegicus
Source: Rat Genome Database Pathway Ontology annotations
Evidence codes: IEA electronic annotation

Signaling pathways activated by members of the neurotrophic family of growth factors are involved in differentiation of progenitor cells, survival and differentiation of neural cells. They exert their effects by engaging specific tropomyosin-related kinase (Trk) receptors.

Genes annotated directly: IEA from KEGG (126):
- Abl1 (ABL proto-oncogene 1, non-receptor tyrosine kinase)
- Akt1 (AKT serine/threonine kinase 1)
- Akt2 (AKT serine/threonine kinase 2)
- Akt3 (AKT serine/threonine kinase 3)
- Arhgdia (Rho GDP dissociation inhibitor alpha)
- Arhgdib (Rho GDP dissociation inhibitor beta)
- Atf4 (activating transcription factor 4)
- Bad (BCL2-associated agonist of cell death)
- Bax (BCL2 associated X, apoptosis regulator)
- Bcl2 (BCL2, apoptosis regulator)
- Bdnf (brain-derived neurotrophic factor)
- Bex3 (brain expressed X-linked 3)
- Braf (B-Raf proto-oncogene, serine/threonine kinase)
- Calm1 (calmodulin 1)
- Calm2 (calmodulin 2)
- Calm3 (calmodulin 3)
- Calml3 (calmodulin-like 3)
- Calml5 (calmodulin-like 5)
- Camk2a (calcium/calmodulin-dependent protein kinase II alpha)
- Camk2b (calcium/calmodulin-dependent protein kinase II beta)
- Camk2d (calcium/calmodulin-dependent protein kinase II delta)
- Camk2g (calcium/calmodulin-dependent protein kinase II gamma)
- Camk4 (calcium/calmodulin-dependent protein kinase IV)
- Ccdc88b (coiled-coil and HOOK domain protein 88B)
- Cdc42 (cell division cycle 42)
- Crk (CRK proto-oncogene, adaptor protein)
- Crkl (CRK like proto-oncogene, adaptor protein)
- Csk (C-terminal Src kinase)
- Faslg (Fas ligand)
- Foxo3 (forkhead box O3)
- Frs2 (fibroblast growth factor receptor substrate 2)
- Gab1 (GRB2-associated binding protein 1)
- Grb2 (growth factor receptor bound protein 2)
- Gsk3b (glycogen synthase kinase 3 beta)
- Hras (HRas proto-oncogene, GTPase)
- Ikbkb (inhibitor of nuclear factor kappa B kinase subunit beta)
- Irak1 (interleukin-1 receptor-associated kinase 1)
- Irak2 (interleukin-1 receptor-associated kinase 2)
- Irak3 (interleukin-1 receptor-associated kinase 3)
- Irak4 (interleukin-1 receptor-associated kinase 4)
- Irs1 (insulin receptor substrate 1)
- Irs2 (insulin receptor substrate 2)
- Irs3 (insulin receptor substrate 3)
- Irs4 (insulin receptor substrate 4)
- Jun (Jun proto-oncogene, AP-1 transcription factor subunit)
- Kidins220 (kinase D-interacting substrate 220)
- Kras (KRAS proto-oncogene, GTPase)
- Maged1 (MAGE family member D1)
- Map2k1 (mitogen activated protein kinase kinase 1)
- Map2k2 (mitogen activated protein kinase kinase 2)
- Map2k5 (mitogen activated protein kinase kinase 5)
- Map2k7 (mitogen activated protein kinase kinase 7)
- Map3k1 (mitogen-activated protein kinase kinase kinase 1)
- Map3k3 (mitogen activated protein kinase kinase kinase 3)
- Mapk1 (mitogen activated protein kinase 1)
- Mapk10 (mitogen activated protein kinase 10)
- Mapk11 (mitogen-activated protein kinase 11)
- Mapk12 (mitogen-activated protein kinase 12)
- Mapk13 (mitogen activated protein kinase 13)
- Mapk14 (mitogen activated protein kinase 14)
- Mapk3 (mitogen activated protein kinase 3)
- Mapk7 (mitogen-activated protein kinase 7)
- Mapk8 (mitogen-activated protein kinase 8)
- Mapk9 (mitogen-activated protein kinase 9)
- Mapkapk2 (MAPK activated protein kinase 2)
- Nfkb1 (nuclear factor kappa B subunit 1)
- Nfkbia (NFKB inhibitor alpha)
- Nfkbib (NFKB inhibitor beta)
- Nfkbie (NFKB inhibitor epsilon)
- Ngf (nerve growth factor)
- Ngfr (nerve growth factor receptor)
- Nras (NRAS proto-oncogene, GTPase)
- Ntf3 (neurotrophin 3)
- Ntf4 (neurotrophin 4)
- Ntrk1 (neurotrophic receptor tyrosine kinase 1)
- Ntrk2 (neurotrophic receptor tyrosine kinase 2)
- Ntrk3 (neurotrophic receptor tyrosine kinase 3)
- Pdk1 (pyruvate dehydrogenase kinase 1)
- Pik3ca (phosphatidylinositol-4,5-bisphosphate 3-kinase, catalytic subunit alpha)
- Pik3cb (phosphatidylinositol-4,5-bisphosphate 3-kinase, catalytic subunit beta)
- Pik3cd (phosphatidylinositol-4,5-bisphosphate 3-kinase, catalytic subunit delta)
- Pik3r1 (phosphoinositide-3-kinase regulatory subunit 1)
- Pik3r2 (phosphoinositide-3-kinase regulatory subunit 2)
- Pik3r3 (phosphoinositide-3-kinase regulatory subunit 3)
- Pik3r5 (phosphoinositide-3-kinase, regulatory subunit 5)
- Plcg1 (phospholipase C, gamma 1)
- Plcg2 (phospholipase C, gamma 2)
- Prdm4 (PR/SET domain 4)
- Prkcd (protein kinase C, delta)
- Psen1 (presenilin 1)
- Psen2 (presenilin 2)
- Ptpn11 (protein tyrosine phosphatase, non-receptor type 11)
- Rac1 (Rac family small GTPase 1)
- Raf1 (Raf-1 proto-oncogene, serine/threonine kinase)
- Rap1a (RAP1A, member of RAS oncogene family)
- Rap1b (RAP1B, member of RAS oncogene family)
- Rapgef1 (Rap guanine nucleotide exchange factor 1)
- Rela (RELA proto-oncogene, NF-kB subunit)
- Rhoa (ras homolog family member A)
- Rhoal1 (ras homolog family member A like 1)
- Ripk2 (receptor-interacting serine-threonine kinase 2)
- Rps6ka1 (ribosomal protein S6 kinase A1)
- Rps6ka2 (ribosomal protein S6 kinase A2)
- Rps6ka3 (ribosomal protein S6 kinase A3)
- Rps6ka5 (ribosomal protein S6 kinase A5)
- Rps6ka6 (ribosomal protein S6 kinase A6)
- Sh2b1 (SH2B adaptor protein 1)
- Sh2b2 (SH2B adaptor protein 2)
- Sh2b3 (SH2B adaptor protein 3)
- Shc1 (SHC adaptor protein 1)
- Shc2 (SHC adaptor protein 2)
- Shc3 (SHC adaptor protein 3)
- Shc4 (SHC adaptor protein 4)
- Sort1 (sortilin 1)
- Sos1 (SOS Ras/Rac guanine nucleotide exchange factor 1)
- Sos2 (SOS Ras/Rho guanine nucleotide exchange factor 2)
- Tp53 (tumor protein p53)
- Tp73 (tumor protein p73)
- Traf6 (TNF receptor associated factor 6)
- Ywhab (tyrosine 3-monooxygenase/tryptophan 5-monooxygenase activation protein, beta)
- Ywhae (tyrosine 3-monooxygenase/tryptophan 5-monooxygenase activation protein, epsilon)
- Ywhag (tyrosine 3-monooxygenase/tryptophan 5-monooxygenase activation protein, gamma)
- Ywhah (tyrosine 3-monooxygenase/tryptophan 5-monooxygenase activation protein, eta)
- Ywhaq (tyrosine 3-monooxygenase/tryptophan 5-monooxygenase activation protein, theta)
- Ywhaz (tyrosine 3-monooxygenase/tryptophan 5-monooxygenase activation protein, zeta)
- Zfp110 (zinc finger protein 110)

Further genes annotated to more specific terms (2):
- Tiam1 (TIAM Rac1 associated GEF 1)
- Src (SRC proto-oncogene, non-receptor tyrosine kinase)

Identifier: PW:0000571
Parent terms: is a signaling pathway pertinent to the brain and nervous system; is a growth factor signaling pathway
Child terms with annotated genes: nerve growth factor signaling pathway (2); brain-derived neurotrophic factor signaling pathway (6)
